Organism: Homo sapiens
Source: DisGeNET, all sources
Class: Disease or Syndrome

Score below 0.1, mostly text-mined (44):
CXCR1, CRP, AMBP, CXCL8, TLR4, ACE, IFNG, IL6, PTX3, REN, ACR, ACP3, ALB, C5AR1, ESR1, CXCL1, CXCL2, ICAM1, CXCR2, IL10, IRF3, LCN2, MBL2, MMP9, REG3A,
PIP, CCL2, CCL5, SLC12A3, TIMP1, TLR2, VDR, ASAP2, MRPS30, PAPOLA, PDAP1, TUSC2, PADI4, SMUG1, ASAP1, UGT1A1, MTPAP, WDR26, NLRP3

Disease: Acute pyelonephritis
UMLS: C0520575
